rno-miR-138-2-3p
Rattus norvegicus, miRDB v6.0

Method: targets predicted by MirTarget, scored from 50 to 100; a score above 80 is most likely real

Predicted targets, score 80 to 90 (39):
Pou4f2, Tmem182, Ctnnd2, Sult1b1, Cd164, Fut9, Tle1, Ctnnal1, Rb1, Kitlg, Asb11, Rbm41, Hltf, E2f6, Adamts12, Ltbp3, Tmed7, Trps1, Dvl2, Tab1, Fgfr3, Adgrl4, Serinc1, Cdc123, Lilrb2,
C2h4orf33, Suv39h1, P2ry10, Apoa5, Nanp, Zfp746, Cxxc5, Ago4, Crebzf, Twf1, Vdac2, Jrkl, Plekhm1, Lrrc4c

Predicted targets, score 90 to 100 (14):
Cul4b Svs3b Azin1 Trim5 Btaf1 Uba6 Spata9 Cryzl2 Rcn2 Pm20d2 Vps35 Paqr5 Patz1 Insc
